Organism: Homo sapiens
Source: Gene Ontology annotations
Aspect: biological process
Evidence codes: IBA biological aspect of ancestor; IEA electronic annotation; ISS sequence or structural similarity

Genes annotated directly (1):
- AIRE (autoimmune regulator): involved in, ISS; IBA; IEA

Further genes annotated to more specific terms (3):
- XCL1 (X-C motif chemokine ligand 1)
- ADAM8 (ADAM metallopeptidase domain 8)
- CCR2 (C-C motif chemokine receptor 2)

GO term: regulation of thymocyte migration
Any process that modulates the frequency, rate or extent of thymocyte migration.
Identifier: GO:2000410
Synonyms: regulation of thymic lymphocyte migration
Parent terms: is a regulation of T cell migration
Regulates: regulates thymocyte migration
Child terms with annotated genes: positive regulation of thymocyte migration (3); regulation of fibronectin-dependent thymocyte migration (1)
